Disease: Dissection of aorta
Species: Homo sapiens
Database: DisGeNET, all sources
UMLS: C0340643
Class: Disease or Syndrome

Score 0.3 or more (5):
SMAD3, TGFBR2, TGFBR1, AGT, COL1A1

Score 0.1 to 0.3 (26):
- FBN1 (fibrillin 1)
- LDLR (low density lipoprotein receptor)
- MYLK (myosin light chain kinase)
- PRKG1 (protein kinase cGMP-dependent 1)
- COL3A1 (collagen type III alpha 1 chain)
- ENG (endoglin)
- FOXE3 (forkhead box E3)
- MT-CO1 (mitochondrially encoded cytochrome c oxidase I)
- MT-CO2 (mitochondrially encoded cytochrome c oxidase II)
- MT-CO3 (mitochondrially encoded cytochrome c oxidase III)
- MT-ND1 (mitochondrially encoded NADH dehydrogenase 1)
- MT-ND4 (mitochondrially encoded NADH dehydrogenase 4)
- MT-ND5 (mitochondrially encoded NADH dehydrogenase 5)
- MT-ND6 (mitochondrially encoded NADH dehydrogenase 6)
- MT-TF (mitochondrially encoded tRNA phenylalanine)
- MT-TH (mitochondrially encoded tRNA histidine)
- MT-TL1 (mitochondrially encoded tRNA leucine 1 (UUA/G))
- MT-TQ (mitochondrially encoded tRNA glutamine)
- MT-TS1 (mitochondrially encoded tRNA serine 1 (UCN))
- MT-TS2 (mitochondrially encoded tRNA serine 2 (AGU/C))
- MT-TW (mitochondrially encoded tRNA tryptophan)
- PLOD1 (procollagen-lysine,2-oxoglutarate 5-dioxygenase 1)
- TGFBR3 (transforming growth factor beta receptor 3)
- PTPN22 (protein tyrosine phosphatase non-receptor type 22)
- SLC2A10 (solute carrier family 2 member 10)
- ANGPTL6 (angiopoietin like 6)

Score below 0.1, mostly text-mined (121):
MMP9 IL6 ACTA2 ANGPT2 VPS51 MMP2 TNF ACE ELN MYH11 TAGLN APOE IFNG IL17A LOX MMP8 NFE2L2 SMARCA4 YAP1 FBLN5 ATG7 IL22 VKORC1 MIR143 MIR145
ACTB APOB CALR CASP3 RUNX1T1 CDR1 AKR1C4 CRP CSF2 CCN2 DBP ELAVL2 EZH2 FBLN1 FHL1 GABPA MSTN CBLIF GCLC HIF1A HSP90AA1 IL1B IL4 IL5 IL6ST
IL11 IL18 SMAD2 SMAD4 MDM2 MMP3 MMP12 MMP14 MPL MST1 PECAM1 SERPINA1 PKD2 MAPK3 MAP2K7 PTGER4 PTGFR RAG1 RRAD CCL2 SELE SHBG SOD1 SPP1 STAT1
STAT3 STK4 THBS1 THBS4 TIMP3 TLN1 TNNI3 CRISP2 TRO TRIM25 RAB7A SELENBP1 SOCS3 LATS1 ATG5 MFN2 HDAC6 SH2B3 IL18BP SPINK5 PTENP1 ATG4B BOP1 PLA2G15 KLF15
EFEMP2 CCHCR1 ACSS2 RNF213 ACE2 SESN2 SPZ1 ACCS NLRP3 PRSS55 PCSK9 RAB7B MIR134 MIR144 MIR146A MIR20A MIR27A MIR30A MIR582 CCR2 PTENP1-AS
